# axial vasculature

Organism: Danio rerio
Source: ZFIN single-gene phenotypes, by affected structure or process
Aspect: zebrafish anatomy
Further genes annotated only to more specific terms: 395

Vasculature that runs along the rostral-caudal axis of the fish.

Genes whose perturbation gives this phenotype (17):
- apoc2 (apolipoprotein C2): (lipid increased amount) WT + MO2-apoc2 ZDB-PUB-200810-30
- birc5a (baculoviral IAP repeat containing 5a): (apoptotic) WT + MO1-birc5a + MO2-birc5a ZDB-PUB-070523-24; (decreased diameter) y1Tg + MO1-birc5a ZDB-PUB-090330-14
- birc5b (baculoviral IAP repeat containing 5b): (apoptotic) WT + MO1-birc5b ZDB-PUB-090330-14; (decreased diameter) y1Tg + MO1-birc5b ZDB-PUB-090330-14
- clec14a (C-type lectin domain containing 14A): (spatial pattern) clec14a<ci15/ci15> ZDB-PUB-190407-5
- cpn: (has fewer parts of type intersegmental vessel) cpn<s236/s236> (TL) ZDB-PUB-070614-17
- egfl7 (EGF like domain multiple 7): (decreased area) s843Tg + MO1-egfl7 ZDB-PUB-080226-10
- etsrp (ETS1-related protein): (apoptotic process increased process quality) y1Tg + MO1-etsrp + MO2-etsrp ZDB-PUB-150301-12
- gdf6a (growth differentiation factor 6a): (hemorrhagic) WT + MO3-gdf6a ZDB-PUB-021106-13
- min: (perforate) min<s202/s202>; s843Tg ZDB-PUB-070614-17; (unlumenized) min<s202/s202>; s843Tg ZDB-PUB-070614-17
- npas4l (neuronal PAS domain protein 4 like): (morphology) npas4l<sm0/sm0> ZDB-PUB-111205-10; (aplastic) npas4l<s5/s5> ZDB-PUB-111205-10
- plxnb2a.1 (plexin b2a, tandem duplicate 1): (has fewer parts of type intersegmental vessel) la116Tg + MO1-plxnb2a.1 ZDB-PUB-090511-17; (has fewer parts of type intersegmental vessel) la116Tg + MO2-plxnb2a.1 ZDB-PUB-090511-17
- plxnd1 (plexin D1): (has extra parts of type intersegmental vessel) plxnd1<fov01b/fov01b>; la116Tg ZDB-PUB-090511-17
- ptprja (protein tyrosine phosphatase receptor type Ja): (decreased functionality) AB/TL + MO1-ptprja ZDB-PUB-081008-14; (morphology) AB/TL + MO2-ptprja ZDB-PUB-081008-14
- sema3e (sema domain, immunoglobulin domain (Ig), short basic domain, secreted, (semaphorin) 3E): (has fewer parts of type intersegmental vessel) la116Tg + MO2-sema3e ZDB-PUB-090511-17; (has fewer parts of type intersegmental vessel) la116Tg + MO1-sema3e ZDB-PUB-090511-17
- sox32 (SRY-box transcription factor 32): (morphology) y1Tg + MO1-sox32 ZDB-PUB-110713-14
- sulf1 (sulfatase 1): (blood circulation disrupted) WT + MO3-sulf1 ZDB-PUB-130904-17; (blood circulation disrupted) WT + MO4-sulf1 ZDB-PUB-130904-17
- vegfaa (vascular endothelial growth factor Aa): (spatial pattern) WT + MO1-vegfaa ZDB-PUB-190407-5

Identifier: ZFA:0001073
Parent terms: is a vasculature
Child terms with annotated genes: dorsal longitudinal anastomotic vessel (116); axial blood vessel (306); axial lymph vessel (61)
